Organism: Homo sapiens
Source: ChEA3 tissue library, lymphatic
Content: genes co-expressed with the factor in samples of this tissue

Co-expressed genes (300):
OBSL1, BGN, ANKRD65, PBX1, CDIPT, SERPING1, NNMT, FAM20C, MRAS, VASN, PPDPF, TEAD3, LEFTY1, MYBPHL, CDC42EP4, TNFRSF1A, FBXO17, RTKN, TGFBI, THY1, MIMS2, C1orf198, RBP1, SLC2A10, LURAP1L,
QPRT, SEZ6L2, C1S, BCAM, CYS1, NFIX, IGFBP4, MAGED1, NFIC, RTL8C, PCDHGC3, GLI2, PLEKHA6, KCNK15, SUSD2, PALM3, VWA1, NHERF2, C1orf226, SYPL2, PGRMC1, SDC2, CST3, PKDCC, CDC42EP1,
PDGFRB, ANGPTL4, CA12, TNS2, KAAG1, AKR1C1, MYH14, TMEM9, EMILIN1, ALDH7A1, CFI, LTBR, CERCAM, FZD1, ASAP3, PDE1C, PROS1, CHRD, C1R, LRP3, FOXA2, HSD3B7, DEFB1, SERPINA3, SCTR,
TCEA3, LINGO1, EPDR1, TSPAN6, SCARB1, SPARC, RTL8A, COL1A1, NYNRIN, ENTPD2, ISLR, NLGN2, GTF2IRD1, CRABP2, PRKACA, ITGB5, COL16A1, HSPB6, DACT1, PRIMA1, SCARF2, PCSK1, TMEM176A, TMEM151A, HEYL,
SHROOM1, FOXS1, MGST1, ADAMTS10, LAPTM4B, CEP170B, NR2F6, SLC39A1, HSD17B6, PRSS50, FGFR4, PHLDA3, ANTXR1, H1-0, IER5L, TGFBR3L, RILP, PLPPR4, NME4, CUEDC1, PNKD, CCN4, KANK2, COL6A1, YIPF2,
RBPMS, EFEMP2, TPSP2, LAPTM4A, SP5, GCNT1P4, CTIF, COL5A1, S100A13, PLPPR2, CD248, SNAP25, RAB13, SLC67A1-AS, TEAD1, H6PD, PAEP, CD63, TMEM278, CLDN1, FGF18, SACK1H, DVL3, B3GNT9, APOE,
SLC22A12, KDELR2, CEBPB, LTBP4, AHNAK2, GRIA3, LBP, CNOT12, SSBP3, RND1, HS6ST1, RPSAP70, SHC2, TMT1B, ARHGEF10L, CPLX2, PPIC, SPTSSA, SLC13A5, AKR1C3, CD99L2, GPR37, KIRREL1, TPSG1, MATN4,
ARHGEF17, PHC2, HYAL1, DOK4, CFB, FZD8, BOC, STRADB, CYGB, DNALI1, ZNF703, CTD-2139B15.1, IFT43, KIFC3, SALL1, BHMT2, NRBP2, PGBD5, ABCC6P2, ALDH2, NFATC4, CDHR5, INHBE, INHA, SLC16A14,
CIMIP2C, MSRB1, LCN1, COL6A2, ZNF618, ALAD, HPD, MLF2, EFNA1, GREM2, SPR, NGEF, ZCCHC24, MGST3, PCYOX1, MXRA8, IL1RAPL2, C4A, C6, GPT, FGB, SLC20A2, ASPG, IL17RD, PRRX2,
IL17RC, ALDH8A1, PLA2G2A, FNDC4, FAM43B, METRN, SDS, SDC1, RHOD, GPX2, PARVA, NECTIN2, MMP15, SH3PXD2A, SERPINA1, SDCBP2, SEPHS2, COPS7A, ABCB6, BSG, TPBG, NUCB1, HNMT, DPYSL3, CDO1,
HSD11B2, LGR4, VTN, ZNF467, PC, CCDC8, CRACR2B, BACE1, FAM234A, ABCC6P1, PLXNB1, OR10J6P, ATP2A2, MST1, IRX3, PRR23D1, ASS1, NOL3, ADAMTS12, NGFR, DCDC2, ABCC6, SNAI2, TRIP6, AKR1C2,
GLMP, PCDHB17P, ACNATP, AGRN, ATP2B2, MARVELD1, KLK6, LRRC73, SLC2A9, TNFAIP2, TGM3, PRDX6, MACROH2A2, C9, PLD3, ISYNA1, TMEM205, MYH4, APOB, C2orf72, MBL2, CHPF, SLC22A11, WNT4, RP11-70K10.2

Transcription factor: ZNF503 (zinc finger protein 503)
